gliosarcoma
Rattus norvegicus, Alliance of Genome Resources disease annotations

A gliomablastoma that is characterized by a biphasic tissue pattern with alternating areas displaying glial and mesenchymal differentiation.

Identifier: DOID:3071
Synonyms: glioblastoma with sarcomatous component; gliosarcomas; sarcomatous glioma; sarcomatous gliomas
Parent terms: is a glioblastoma
Evidence codes: IEP expression pattern

Associated genes (2):
- Ptgs1 (prostaglandin-endoperoxide synthase 1): marker, IEP PMID:10229132
- Ptgs2 (prostaglandin-endoperoxide synthase 2): marker, IEP PMID:10229132
